Set: histone H4K12 acetyltransferase activity
Species: Homo sapiens
Database: Harmonizome dataset GO Molecular Function Annotations 2025
Link: http://amigo.geneontology.org/amigo/term/GO:0043997
Set type: molecular function
Association: gene-molecular function associations from curated gene annotations
Measurement: association by literature curation

Genes (10):
BRD1, BRPF3, HAT1, ING3, ING4, JADE1, JADE2, KAT6A, KAT7, MEAF6
